Disease: liver disease
Species: Drosophila melanogaster
Database: Alliance of Genome Resources disease annotations
Description: Pathological processes of the LIVER.
Identifier: DOID:409
Synonyms: disorder of liver; hepatic disorder; liver diseases; Liver Dysfunction; Liver Dysfunctions
Parent terms: is a endocrine system disease; is a hepatobiliary disease
Child terms with annotated genes: glycogen storage disease IX (3); tyrosinemia type II (1); polycystic liver disease (6); renal-hepatic-pancreatic dysplasia (1); immunodeficiency 90 (1); liver glycogen storage disease (1); alcohol-associated liver disease (138); mitochondrial DNA depletion syndrome 6 (8); COACH syndrome (2); hepatorenal syndrome (3); alveolar echinococcosis (3); alpha 1-antitrypsin deficiency (17); opisthorchiasis (1); cystic echinococcosis (3); intrahepatic cholestasis (113); hepatitis (121); hepatic vascular disease (48); glycogen storage disease VI (1); liver cirrhosis (239); Wilson disease (17); hepatopulmonary syndrome (2); Parasitic Liver Diseases (5); Hepatic Insufficiency (28); Hepatic Porphyrias (13); Liver Neoplasms (395); Liver Injury (6); Zellweger syndrome (16); visceral leishmaniasis (3); steatotic liver disease (253)
Further genes annotated only to more specific terms: 642
Evidence codes: IEA electronic annotation

Associated genes (234):
- Acer: marker via orthology, IEA based on Ace (Rno)
- Act42A: marker via orthology, IEA based on Actb (Rno)
- Act57B: marker via orthology, IEA based on Actb (Rno)
- Act5C: marker via orthology, IEA based on Actb (Rno)
- Act79B: marker via orthology, IEA based on Actb (Rno)
- Act87E: marker via orthology, IEA based on Acta2 (Rno), Actb (Rno)
- Act88F (Actin 88F): marker via orthology, IEA based on Actb (Rno)
- AdipoR: marker via orthology, IEA based on Adipor2 (Rno)
- Ak3: marker via orthology, IEA based on Ak4 (Rno)
- Aldh: marker via orthology, IEA based on Aldh2 (Rno) | implicated via orthology, IEA based on ALDH2 (Hsa)
- Alr: implicated via orthology, IEA based on GFER (Hsa), Gfer (Rno) | marker via orthology, IEA based on Gfer (Rno)
- AMPKalpha: marker via orthology, IEA based on Prkaa1 (Rno)
- Ance: marker via orthology, IEA based on Ace (Rno)
- arg: marker via orthology, IEA based on Arg1 (Rno)
- Argl: marker via orthology, IEA based on Asl (Rno)
- Ass: marker via orthology, IEA based on Ass1 (Rno)
- ATP7: implicated via orthology, IEA based on Atp7b (Rno)
- ATPsynbeta: marker via orthology, IEA based on Atp5f1b (Rno)
- ATPsynCF6: marker via orthology, IEA based on Atp5pf (Rno)
- ATPsynCF6L (ATP synthase, coupling factor 6-like): marker via orthology, IEA based on Atp5pf (Rno)
- blw: marker via orthology, IEA based on Atp5f1a (Rno)
- bsk: marker via orthology, IEA based on Mapk8 (Rno)
- cact: marker via orthology, IEA based on Nfkb1 (Rno), Nfkbia (Rno)
- Cat: marker via orthology, IEA based on Cat (Rno)
- CatB: marker via orthology, IEA based on Cat (Rno)
- CG10163: marker via orthology, IEA based on Lpl (Rno)
- CG10226: implicated via orthology, IEA based on ABCB1 (Hsa)
- CG10345: marker via orthology, IEA based on Scarb1 (Rno)
- CG12374: marker via orthology, IEA based on Cpb2 (Rno)
- CG13133: marker via orthology, IEA based on Hspb1 (Rno)
- CG13282: marker via orthology, IEA based on Lpl (Rno)
- CG14740: implicated via orthology, IEA based on Cs (Rno)
- CG14820: marker via orthology, IEA based on Cpb2 (Rno)
- CG1640: marker via orthology, IEA based on Gpt (Rno), Gpt2 (Rno)
- CG17593: implicated via orthology, IEA based on CCDC47 (Hsa)
- CG17633: marker via orthology, IEA based on Cpb2 (Rno)
- CG17636: marker via orthology, IEA based on Ggt1 (Rno)
- CG18258 (uncharacterized protein): marker via orthology, IEA based on Lpl (Rno)
- CG18417: marker via orthology, IEA based on Cpb2 (Rno)
- CG18585: marker via orthology, IEA based on Cpb2 (Rno)
- CG18641: marker via orthology, IEA based on Lpl (Rno)
- CG18858: marker via orthology, IEA based on Lcat (Rno)
- CG2736: marker via orthology, IEA based on Scarb1 (Rno)
- CG2915: marker via orthology, IEA based on Cpb2 (Rno)
- CG3021: implicated via orthology, IEA based on Trmu (Mmu)
- CG3097: marker via orthology, IEA based on Cpb2 (Rno)
- CG3108: marker via orthology, IEA based on Cpb2 (Rno)
- CG31121: marker via orthology, IEA based on Abcg2 (Rno)
- CG31683: marker via orthology, IEA based on Lcat (Rno)
- CG31741: marker via orthology, IEA based on Scarb1 (Rno)
- CG31832: marker via orthology, IEA based on Fgg (Rno)
- CG32271: implicated via orthology, IEA based on Elane (Rno)
- CG32379 (uncharacterized protein): marker via orthology, IEA based on Cpb2 (Rno)
- CG33159: implicated via orthology, IEA based on Elane (Rno)
- CG34355: implicated via orthology, IEA based on THBD (Hsa)
- CG34448: marker via orthology, IEA based on Lipc (Rno)
- CG3520: implicated via orthology, IEA based on FOCAD (Hsa)
- CG3829: marker via orthology, IEA based on Scarb1 (Rno)
- CG4017: marker via orthology, IEA based on Cpb2 (Rno)
- CG42264: marker via orthology, IEA based on Cpb2 (Rno)
- CG4408: marker via orthology, IEA based on Cpb2 (Rno)
- CG4461: marker via orthology, IEA based on Hspb1 (Rno)
- CG4829 (uncharacterized protein): marker via orthology, IEA based on Ggt1 (Rno)
- CG5162 (uncharacterized protein): marker via orthology, IEA based on Lpl (Rno)
- CG5665: marker via orthology, IEA based on Lpl (Rno)
- CG6431: marker via orthology, IEA based on Lpl (Rno)
- CG7025: marker via orthology, IEA based on Cpb2 (Rno)
- CG7140 (uncharacterized protein): marker via orthology, IEA based on G6pd (Rno)
- CG7227: marker via orthology, IEA based on Scarb1 (Rno)
- CG7560: implicated via orthology, IEA based on MTHFR (Hsa)
- CG8539: marker via orthology, IEA based on Cpb2 (Rno)
- CG8560 (uncharacterized protein): marker via orthology, IEA based on Cpb2 (Rno)
- CG8562: marker via orthology, IEA based on Cpb2 (Rno)
- CG8563: marker via orthology, IEA based on Cpb2 (Rno)
- CG9903: marker via orthology, IEA based on Slc10a1 (Rno)
- cnc: marker via orthology, IEA based on Nfe2l2 (Rno)
- Coprox: implicated via orthology, IEA based on CPOX (Hsa) | marker via orthology, IEA based on Cpox (Rno)
- crq: marker via orthology, IEA based on Scarb1 (Rno)
- Cyp18a1: implicated via orthology, IEA based on CYP2D6 (Hsa)
- Cyp303a1: marker via orthology, IEA based on Cyp2e1 (Rno) | implicated via orthology, IEA based on CYP2E1 (Hsa)
- Cyp304a1: marker via orthology, IEA based on Cyp2e1 (Rno)
- Cyp305a1 (Cytochrome P450 305a1): marker via orthology, IEA based on Cyp2e1 (Rno)
- Dcp-1: marker via orthology, IEA based on Casp3 (Rno)
- Decay: marker via orthology, IEA based on Casp3 (Rno)
- Delta: marker via orthology, IEA based on DLL4 (Hsa)
- Dif: marker via orthology, IEA based on Rela (Rno)
- dl: marker via orthology, IEA based on Rela (Rno)
- DnaJ-H: marker via orthology, IEA based on Dnaja2 (Rno)
- Drice (Death related ICE-like caspase): marker via orthology, IEA based on Casp3 (Rno)
- dsb: marker via orthology, IEA based on Scarb1 (Rno)
- Dsp1: marker via orthology, IEA based on Hmgb1 (Rno)
- emp (epithelial membrane protein): marker via orthology, IEA based on Scarb1 (Rno)
- Eph: marker via orthology, IEA based on EPHB4 (Hsa)
- Ephrin: marker via orthology, IEA based on EFNB2 (Hsa)
- Faa: implicated via orthology, IEA based on Fah (Rno)
- Fadd: marker via orthology, IEA based on Fadd (Rno)
- FeCH (Ferrochelatase): marker via orthology, IEA based on Fech (Rno)
- fw: marker via orthology, IEA based on Apoh (Rno)
- fzo: marker via orthology, IEA based on Mfn2 (Rno)
- G6P: marker via orthology, IEA based on G6PC1 (Hsa)
- gb (genderblind): marker via orthology, IEA based on Slc7a5 (Rno)
- Gclc: implicated via orthology, IEA based on Gclc (Rno)
- Gclm: marker via orthology, IEA based on Gclm (Rno)
- GCS2beta: implicated via orthology, IEA based on PRKCSH (Hsa)
- Ggt-1: marker via orthology, IEA based on Ggt1 (Rno)
- glob1: implicated via orthology, IEA based on HBB (Hsa)
- Glyp: implicated via orthology, IEA based on PYGL (Hsa), Pygl (Rno)
- Gs1: marker via orthology, IEA based on GLUL (Hsa)
- Gs2 (Glutamine synthetase 2): marker via orthology, IEA based on GLUL (Hsa)
- gskt: implicated via orthology, IEA based on Gsk3b (Rno)
- GstT1: implicated via orthology, IEA based on GSTT1 (Hsa)
- GstT2 (Glutathione S transferase T2): implicated via orthology, IEA based on GSTT1 (Hsa)
- GstT3: implicated via orthology, IEA based on GSTT1 (Hsa)
- GstT4: implicated via orthology, IEA based on GSTT1 (Hsa)
- Hasp (Hig-anchoring scaffold protein): marker via orthology, IEA based on Apoh (Rno)
- Hex-A: implicated via orthology, IEA based on Gck (Rno)
- Hex-C: implicated via orthology, IEA based on Gck (Rno)
- Hex-t1: implicated via orthology, IEA based on Gck (Rno)
- Hex-t2: implicated via orthology, IEA based on Gck (Rno)
- His2A:CG31618: implicated via orthology, IEA based on H2ax (Rno)
- His2A:CG33808: implicated via orthology, IEA based on H2ax (Rno)
- His2A:CG33814 (histone H2A): implicated via orthology, IEA based on H2ax (Rno)
- His2A:CG33817: implicated via orthology, IEA based on H2ax (Rno)
- His2A:CG33820: implicated via orthology, IEA based on H2ax (Rno)
- His2A:CG33823: implicated via orthology, IEA based on H2ax (Rno)
- His2A:CG33826: implicated via orthology, IEA based on H2ax (Rno)
- His2A:CG33829 (histone H2A): implicated via orthology, IEA based on H2ax (Rno)
- His2A:CG33832: implicated via orthology, IEA based on H2ax (Rno)
- His2A:CG33835: implicated via orthology, IEA based on H2ax (Rno)
- His2A:CG33838: implicated via orthology, IEA based on H2ax (Rno)
- His2A:CG33841: implicated via orthology, IEA based on H2ax (Rno)
- His2A:CG33844: implicated via orthology, IEA based on H2ax (Rno)
- His2A:CG33847: implicated via orthology, IEA based on H2ax (Rno)
- His2A:CG33850: implicated via orthology, IEA based on H2ax (Rno)
- His2A:CG33853: implicated via orthology, IEA based on H2ax (Rno)
- His2A:CG33856: implicated via orthology, IEA based on H2ax (Rno)
- His2A:CG33859: implicated via orthology, IEA based on H2ax (Rno)
- His2A:CG33862: implicated via orthology, IEA based on H2ax (Rno)
- His2A:CG33865: implicated via orthology, IEA based on H2ax (Rno)
- Hmbs (Hydroxymethylbilane synthase): marker via orthology, IEA based on Hmbs (Rno)
- Hmgs: marker via orthology, IEA based on Hmgcs2 (Rno)
- Ho: marker via orthology, IEA based on Hmox1 (Rno)
- hop: implicated via orthology, IEA based on Jak2 (Rno)
- Hr96: implicated via orthology, IEA based on NR1I2 (Hsa)
- Hsc70-1: marker via orthology, IEA based on Hspa8 (Rno)
- Hsc70-4: marker via orthology, IEA based on Hspa8 (Rno)
- Irp-1A: marker via orthology, IEA based on Ireb2 (Rno)
- Irp-1B: marker via orthology, IEA based on Ireb2 (Rno)
- JhI-21: marker via orthology, IEA based on Slc7a5 (Rno)
- kdn: implicated via orthology, IEA based on Cs (Rno)
- key: implicated via orthology, IEA based on Ikbkg (Rno)
- knk: implicated via orthology, IEA based on THBD (Hsa)
- Marf: marker via orthology, IEA based on Mfn2 (Rno)
- Mdh1: marker via orthology, IEA based on Mdh1 (Rno)
- Mdr49: implicated via orthology, IEA based on ABCB1 (Hsa)
- Mdr50: implicated via orthology, IEA based on ABCB11 (Hsa); IEA based on ABCB1 (Hsa)
- Mdr65: implicated via orthology, IEA based on ABCB1 (Hsa)
- MetRS (Methionyl-tRNA synthetase): implicated via orthology, IEA based on MARS1 (Hsa)
- Mmp1: marker via orthology, IEA based on Mmp15 (Rno)
- Mmp2: marker via orthology, IEA based on Mmp15 (Rno)
- mnd: marker via orthology, IEA based on Slc7a5 (Rno)
- MRP: implicated via orthology, IEA based on ABCC2 (Hsa) | marker via orthology, IEA based on ABCC2 (Hsa)
- mt:CoII: marker via orthology, IEA based on Mt-co2 (Rno)
- mt:ND6: marker via orthology, IEA based on Mt-nd6 (Rno)
- Myc (Myc): marker via orthology, IEA based on Myc (Rno)
- Myd88: marker via orthology, IEA based on Myd88 (Rno)
- N: marker via orthology, IEA based on NOTCH1 (Hsa)
- nec: implicated via orthology, IEA based on SERPINA1 (Hsa), SERPINC1 (Hsa); IEA based on SERPINA1 (Hsa)
- ninaD: marker via orthology, IEA based on Scarb1 (Rno)
- Nlp: marker via orthology, IEA based on Npm1 (Rno)
- Nos: marker via orthology, IEA based on Nos2 (Rno), Nos3 (Rno)
- Nph: marker via orthology, IEA based on Npm1 (Rno)
- Octbeta2R: marker via orthology, IEA based on Adrb2 (Rno)
- Octbeta3R: marker via orthology, IEA based on Adrb2 (Rno)
- Pbgs: marker via orthology, IEA based on Alad (Rno)
- PCNA: marker via orthology, IEA based on Pcna (Rno)
- PCNA2: marker via orthology, IEA based on Pcna (Rno)
- Pepck1: implicated via orthology, IEA based on PCK1 (Hsa)
- Pepck2: implicated via orthology, IEA based on PCK1 (Hsa)
- pes: marker via orthology, IEA based on Scarb1 (Rno)
- phtm: marker via orthology, IEA based on Cyp2e1 (Rno) | implicated via orthology, IEA based on CYP2E1 (Hsa)
- PolG1: implicated via orthology, IEA based on POLG (Hsa), Polg (Rno)
- Ppox: implicated via orthology, IEA based on PPOX (Hsa)
- Pvf1: marker via orthology, IEA based on Pdgfb (Rno)
- Rel: implicated via orthology, IEA based on NFKB1 (Hsa)
- RpS10a (Ribosomal protein S10a): marker via orthology, IEA based on Rps10 (Rno)
- RpS10b: marker via orthology, IEA based on Rps10 (Rno)
- RpS6: marker via orthology, IEA based on Rps6 (Rno)
- RpS9: marker via orthology, IEA based on Rps9 (Rno)
- ry: marker via orthology, IEA based on Xdh (Rno)
- santa-maria (scavenger receptor acting in neural tissue and majority of rhodopsin is absent): marker via orthology, IEA based on Scarb1 (Rno)
- Scox: implicated via orthology, IEA based on SCO1 (Sce)
- sgg (shaggy): implicated via orthology, IEA based on Gsk3b (Rno)
- Sirt1: marker via orthology, IEA based on Sirt1 (Rno)
- Sod1: implicated via orthology, IEA based on SOD1 (Hsa)
- Sod2: implicated via orthology, IEA based on Sod2 (Rno); IEA based on SOD2 (Hsa)
- Sod3: implicated via orthology, IEA based on SOD1 (Hsa)
- sphe: implicated via orthology, IEA based on Elane (Rno)
- Spn27A: implicated via orthology, IEA based on SERPINA1 (Hsa); IEA based on SERPINA1 (Hsa), SERPINC1 (Hsa), SERPING1 (Hsa)
- Spn28B: implicated via orthology, IEA based on SERPINA1 (Hsa); IEA based on SERPINA1 (Hsa), SERPINC1 (Hsa)
- Spn28Da (Serpin 28Da): implicated via orthology, IEA based on SERPINA1 (Hsa); IEA based on SERPINA1 (Hsa), SERPINC1 (Hsa)
- Spn28Db: implicated via orthology, IEA based on SERPINA1 (Hsa); IEA based on SERPINA1 (Hsa), SERPINC1 (Hsa)
- Spn28Dc: implicated via orthology, IEA based on SERPINA1 (Hsa), SERPINE1 (Hsa); IEA based on SERPINA1 (Hsa) | marker via orthology, IEA based on Serpine1 (Rno)
- Spn28F: implicated via orthology, IEA based on SERPINA1 (Hsa), SERPINC1 (Hsa); IEA based on SERPINA1 (Hsa)
- Spn31A: implicated via orthology, IEA based on SERPINA1 (Hsa); IEA based on SERPINA1 (Hsa), SERPINC1 (Hsa)
- Spn38F: implicated via orthology, IEA based on SERPINA1 (Hsa), SERPINC1 (Hsa); IEA based on SERPINA1 (Hsa)
- Spn42Dd: implicated via orthology, IEA based on SERPINA1 (Hsa); IEA based on SERPINA1 (Hsa), SERPINC1 (Hsa)
- Spn43Aa (Serpin 43Aa): implicated via orthology, IEA based on SERPINA1 (Hsa), SERPINC1 (Hsa); IEA based on SERPINA1 (Hsa)
- Spn47C: implicated via orthology, IEA based on SERPINA1 (Hsa), SERPINC1 (Hsa); IEA based on SERPINA1 (Hsa)
- Spn53F: implicated via orthology, IEA based on SERPINA1 (Hsa); IEA based on SERPINA1 (Hsa), SERPINC1 (Hsa)
- Spn55B: implicated via orthology, IEA based on SERPINA1 (Hsa)
- Spn75F: marker via orthology, IEA based on Serpina1 (Rno)
- Spn88Ea: implicated via orthology, IEA based on SERPINA1 (Hsa); IEA based on SERPINA1 (Hsa), SERPINC1 (Hsa) | marker via orthology, IEA based on Serpinc1 (Rno)
- Spn88Eb: marker via orthology, IEA based on Serpinc1 (Rno) | implicated via orthology, IEA based on SERPINA1 (Hsa), SERPINC1 (Hsa); IEA based on SERPINA1 (Hsa)
- spo: marker via orthology, IEA based on Cyp1a1 (Rno)
- spok: marker via orthology, IEA based on Cyp1a1 (Rno)
- ss: marker via orthology, IEA based on Ahr (Rno)
- Ssu72: implicated via orthology, IEA based on Ssu72 (Mmu)
- Stat92E: implicated via orthology, IEA based on Stat3 (Rno)
- su(r): marker via orthology, IEA based on Dpyd (Rno)
- Tehao: marker via orthology, IEA based on Tlr2 (Rno), Tlr4 (Rno); IEA based on Tlr4 (Rno)
- Tengl1: marker via orthology, IEA based on Endog (Rno)
- Tengl2: marker via orthology, IEA based on Endog (Rno)
- Tengl3: marker via orthology, IEA based on Endog (Rno)
- Tengl4: marker via orthology, IEA based on Endog (Rno)
- Tl (Toll): marker via orthology, IEA based on Tlr2 (Rno), Tlr4 (Rno); IEA based on Tlr4 (Rno)
- Toll-9: marker via orthology, IEA based on Tlr2 (Rno)
- Tollo: marker via orthology, IEA based on Tlr4 (Rno)
- Ugt302K1: implicated via orthology, IEA based on UGT1A1 (Hsa)
- Ugt35C1: implicated via orthology, IEA based on UGT1A1 (Hsa)
- Ugt49B2: implicated via orthology, IEA based on UGT1A1 (Hsa)
- Urod: marker via orthology, IEA based on Urod (Rno)
- whd: marker via orthology, IEA based on Cpt1a (Rno)
- Zw: marker via orthology, IEA based on G6pd (Rno)
